PD091490
Homo sapiens, Probes & Drugs

Targets (4):
- CHRNA3 (cholinergic receptor nicotinic alpha 3 subunit): cellular pActivity 5.38
- CHRNB2 (cholinergic receptor nicotinic beta 2 subunit): cellular pActivity 8.41
- CHRNB4 (cholinergic receptor nicotinic beta 4 subunit): cellular pActivity 5.38
- CHRNA4 (cholinergic receptor nicotinic alpha 4 subunit): cellular pActivity 8.41
